Disease: primary hypertrophic osteoarthropathy
Species: Homo sapiens
Database: Rat Genome Database disease ontology annotations
Description: A condition chiefly characterized by thickening of the skin of the head and distal extremities, deep folds and furrows of the skin of the forehead, cheeks, and scalp, SEBORRHEA; HYPERHIDROSIS; periostosis of the long bones, digital clubbing, and spadelike enlargement of the hands and feet. It is more prevalent in the male, and is usually first evident during adolescence. Inheritance is primarily autosomal recessive, but an autosomal dominant form exists.
Identifier: DOID:14283
Synonyms: clubbing of digits; COA; cranioosteoarthropathies; Cranioosteoarthropathy; Digital Clubbing, Isolated Congenital; hereditary acropachies
Parent terms: is a bone disease; is a syndrome; is a arthropathy; is a genetic disease
Child terms with annotated genes: Primary Hypertrophic Osteoarthropathy, Autosomal Recessive, 2 (2); Primary Hypertrophic Osteoarthropathy, Autosomal Recessive, 1 (1); Primary Hypertrophic Osteoarthropathy, Autosomal Dominant (1)
Evidence codes: EXP inferred from experiment; IAGP association of genotype and phenotype

Genes annotated directly (2):
- HPGD (15-hydroxyprostaglandin dehydrogenase): EXP from CTD PMID:18500342; IAGP from ClinVar; IAGP from OMIM; 3 more
- SLCO2A1 (solute carrier organic anion transporter family member 2A1): EXP from CTD; IAGP from ClinVar PMID:20083684

Further genes annotated to more specific terms (1):
- LOC123038185
